Gene set: gab1
Organism: Homo sapiens
Source: Harmonizome dataset GeneRIF Biological Term Annotations
Set type: biological term
Association: gene-biological term associations from literature-supported statements describing functions of genes
Measurement: association by literature curation
GRB2-associated binding protein 1. The protein encoded by this gene is a member of the IRS1-like multisubstrate docking protein family. It is an important mediator of branching tubulogenesis and plays a central role in cellular growth response, transformation and apoptosis. Two transcript variants encoding different isoforms have been found for this gene. [provided by RefSeq, Aug 2008] (NCBI Entrez Gene Database, 2549)

Genes (36):
- GRB2 (growth factor receptor bound protein 2)
- MET (MET proto-oncogene, receptor tyrosine kinase)
- SRC (SRC proto-oncogene, non-receptor tyrosine kinase)
- GSK3B (glycogen synthase kinase 3 beta)
- F2 (coagulation factor II, thrombin)
- CRK (CRK proto-oncogene, adaptor protein)
- LAT (linker for activation of T cells)
- PTPN11 (protein tyrosine phosphatase non-receptor type 11)
- TP53 (tumor protein p53)
- PIK3CA (phosphatidylinositol-4,5-bisphosphate 3-kinase catalytic subunit alpha)
- KDR (kinase insert domain receptor)
- IL22 (interleukin 22)
- FOXP1 (forkhead box P1)
- NOS3 (nitric oxide synthase 3)
- PRKCB (protein kinase C beta)
- HGF (hepatocyte growth factor)
- ARHGEF1 (Rho guanine nucleotide exchange factor 1)
- GAB1 (GRB2 associated binding protein 1)
- EGF (epidermal growth factor)
- GAB2 (GRB2 associated binding protein 2)
- PAK2 (p21 (RAC1) activated kinase 2)
- RET (ret proto-oncogene)
- EGFR (epidermal growth factor receptor)
- PECAM1 (platelet and endothelial cell adhesion molecule 1)
- SOS1 (SOS Ras/Rac guanine nucleotide exchange factor 1)
- MAPK1 (mitogen-activated protein kinase 1)
- MARK2 (microtubule affinity regulating kinase 2)
- MIR150 (microRNA 150)
- ERBB2 (erb-b2 receptor tyrosine kinase 2)
- MST1R (macrophage stimulating 1 receptor)
- GP6 (glycoprotein VI platelet)
- PARD3 (par-3 family cell polarity regulator)
- CD44 (CD44 molecule (IN blood group))
- VEGFA (vascular endothelial growth factor A)
- AKT1 (AKT serine/threonine kinase 1)
- PIK3R1 (phosphoinositide-3-kinase regulatory subunit 1)
